Structure: muscle cell of abdominal 2 ventral longitudinal muscle 4
Species: Drosophila melanogaster
Database: Alliance of Genome Resources curated wild-type expression
Description: Any muscle cell (FBbt:00005074) that is part of some abdominal 2 ventral longitudinal muscle 4 (FBbt:00058532).
Identifier: FBbt:00000715
Synonyms: A2 VL4 cell
Parent terms: is a muscle cell of A1-7 ventral longitudinal muscle 4; is a abdominal 2 ventral longitudinal muscle cell; part of abdominal 2 ventral longitudinal muscle 4

Genes expressed here (1):
- NetB (Netrin-B): (embryonic stage 14, RNA in situ) PMID:8780645
